Organism: Homo sapiens
Source: Enrichr library Rummagene signatures
Set type: gene sets mined from supplementary tables of open-access papers
Resource: https://rummagene.com/

Labelled down (439):
AARS1 ABCA1 ABCC4 ABCE1 ABLIM1 ACSL4 ACTR1A ADAM10 ADGRL2 AFTPH AIDA AKAP11 AKIP1 AKR1C1 AKR1C2 AKR1C3 AKR1C4 ALDH1A2 ALDH3A2 ALDH6A1 ALPK2 ANO6 ANTXR1 AOX1 AP2B1
API5 APPL2 ARL5A ARMH3 ARPC5 ATOH8 ATP2C1 ATP6V0E1 ATP6V1G1 AURKA B3GNT6 BASP1 BET1 BICD2 BMPR2 BZW2 C1QTNF1 C1R CALU CANX CAPN1 CAPN5 CAPZA2 CASP3 CAV2
CCDC97 CCNK CD151 CD276 CD300LG CD44 CD46 CD59 CD68 CEBPD CEMIP CERCAM CFAP68 CHCHD3 CLDND1 CMTM6 CNPY2 COL1A2 COL4A1 COL4A2 COL8A2 CREG1 CROT CTCFL CTSB
CUL4A CXCL5 CXCL6 CYB561D1 CYP27A1 DAG1 DBT DCBLD2 DCTN6 DCUN1D4 DDHD2 DENND2B DERL1 DESI2 DGCR2 DKK1 DNAJB4 DNAL4 DOK4 DPAGT1 DRAM2 DSE DUSP18 DYNC1H1 DYNC1LI2
EDEM2 EFHD2 EGFR EI24 EIF4G2 ELOVL5 ENAH ENG ENPP2 EPB41L2 ERLEC1 ERLIN1 ERLIN2 ERMP1 EWSR1 FADS1 FAM117B FAM174A FAM89B FAXDC2 FBXO21 FILIP1L FKBP14 FKBP1A FKBP1C
FLRT2 FNBP1L FNDC1 FNDC4 FRMD6 FXR1 FYCO1 FZD4 FZD6 G6PD GAB2 GAB4 GABARAPL1 GABARAPL3 GALC GALNT16 GAS1 GCNT3 GINM1 GLIPR2 GLRX5 GM2A GNG12 GNG5 GNG5B
GNPTAB GOLM1 GPD1L GPX8 GREM1 GTF2H5 GTF3C2 HDAC3 HDGFL3 HEG1 HERC6 HIGD2A HIGD2B HLTF HMGN1 HMOX1 HOPX HOXC4 HYOU1 ID3 IDH1 IFT81 IGFBP5 IL1R1 IQGAP1
ISCA2 JAM3 KCTD14 KCTD3 KIAA1191 KITLG KLF9 KYNU LAMA1 LAMC1 LAMP2 LARGE1 LBP LDLR LHFPL2 LIMA1 LOXL1 LOXL3 LPIN1 LRP4 LTBR LXN LYRM2 MAGED1 MAN1A2
MAN1C1 MAOA MAP1A MAP1LC3B MAP1LC3B2 MBNL2 MEDAG MEGF10 METTL9 MEX3C MGST1 MLEC MMD MOB3A MPC1 MRPL43 MRPS10 MRPS18C MSMP MT1X MT2A MXD4 NABP2 NAGPA NCBP2
NCBP2L NCEH1 NCSTN NDRG1 NDRG3 NDUFA12 NDUFS8 NET1 NEU1 NFE2L2 NIN NIPAL3 NMD3 NMT2 NOTCH3 NPC1 NQO1 NTAN1 NTN4 NUCKS1 NUDT10 NUDT11 OLFML2B OSBPL5 OSTM1
PABPC1 PABPC3 PAFAH1B1 PARVA PCDH18 PDE5A PDGFRA PDK4 PDXDC1 PDXDC2P PEA15 PEDS1 PEDS1-UBE2V1 PERP PEX2 PFKM PGD PHACTR2 PIP5K1C PIR PLCD3 PLIN2 PLOD1 PLPP1 PLPP3
PNPLA2 POLR1D PON2 PPARGC1A PPP1CB PRG4 PRR16 PRRG1 PRRX1 PSMA6 PTPRU RAB11FIP1 RAB29 RAB31 RALA RASD1 RBM15B RBSN RDH10 RECK REV3L RHBDD2 RHNO1 RHOBTB3 RIOK3
RIPOR1 RMDN3 RNF135 RNF170 ROR1 RPP21 RSPO2 RSPO3 SCARB2 SCD SCRN1 SEL1L SELENBP1 SELENON SEMA4B SEMA4F SERPINB1 SETDB2 SFXN1 SGCB SH2D4A SHROOM3 SIAH1 SKP1 SLC22A17
SLC22A23 SLC25A12 SLC25A23 SLC27A1 SLC30A5 SLC35B4 SLC38A1 SLC44A2 SLC47A1 SLC47A2 SLC50A1 SLC6A9 SLC71A1 SLC7A5 SLF2 SLFN5 SLMAP SMAP1 SMARCC2 SMOC2 SNRNP40 SNX16 SNX33 SOCS4 SRD5A1
SRP14 SRXN1 ST8SIA4 STARD3NL STAT4 STC1 STC2 STEAP2 STING1 STX5 STX7 SUGCT SULF1 SUSD3 SUSD6 SVEP1 SYS1 SYVN1 TAF9B TAX1BP1 TAX1BP3 TBC1D22B TBC1D2B TBC1D9B TBCA
TFRC TGFBR3 THAP1 TIMM23 TIMM23B TIPE3 TJP1 TM7SF3 TMED2 TMEM115 TMEM123 TMEM185A TMEM218 TMEM50B TMEM62 TNFAIP6 TPD52L1 TPGS2 TPM1 TPST1 TREM1 TRIM68 TSHZ1 TSPAN17 TTC8
TTYH3 TULP4 TWIST1 TXNDC5 TXNRD1 UBA3 UBA5 UBA52 UBE2E2 UBE2J1 UBE2L6 UBE3A UBLCP1 UBQLN4 UQCR10 UROD USP24 UST VASN VCAN VMA22 WBP1L WDR48 WDR82 WLS
XPR1 YES1 YPEL3 ZBTB9 ZDHHC16 ZDHHC7 ZEB2 ZFP36L2 ZFYVE26 ZMYM3 ZMYM4 ZMYM6 ZNF428 ZNF800

Gene list: PMC7566571-supp 075176.120 Supplemental Tables.xlsx-Supplemental Table S9-Down Regulated Following Overexpression Of miR-140-5p In HAC 434
Study: PMC7566571
